Factor: grh (grainy head)
Species: Drosophila melanogaster
Database: ChIP-Atlas target genes
Method: ChIP-seq peaks within 1 kb of the transcription start site, averaged over public experiments; at most 1,000 genes are listed

Genes ranked by mean peak score (1000):
Dfd Tollo sob CG34007 vvl ORY ems eyg tup goe comm brat grn C15 Awh Poxn pb CG9663 CG3277 Doc1 CG42747 fd96Cb ft L Lpin
Miga CG1440 Doc3 lbe CG32264 wnd SoxN LeuRS-m Dhc64C mid Toll-9 in Nup98-96 mbc sdk Pdk1 ds CG12581 Pif1B Pif1A Cad99C pyd CG9121 Dll trn
CG18507 TfAP-2 gsb esg Ugt317A1 ec bi ed lbl ph-d shg cpa TER94 rols Ndfip Krn CG7484 GILT1 Sp1 tey PKD zfh1 Cad74A FER Sema1b
HPS4 noc kek5 dpy pnr lolal CG10914 jvl B-H2 eya lab Hr78 fz2 CG31612 smp-30 Shrm Cad86C RhoGEF3 Svil CG2991 pes bbg Dyrk2 jbug l(3)neo38
eIF4G2 CG33111 Prosap Mnr so CG11444 mirr Mnn1 Alh bero CG14400 CG6656 sick gish Bx wda Pex11c oc Hsp70Ba Delta salm Gnpnat CG10005 NKAIN siz
esn opa atl Ude CG13917 sv Tudor-SN fng Wsck dysf sano Fit1 CG14995 mfas slp2 Psf3 flw CG10898 CG8312 bocks pic CG7966 Lk6 Ubx nebu
CG17167 CG3655 PolE1 cnc cher pnt Xrp1 NFAT CG2691 CG14567 CG14566 CG14830 al otk Fas1 Ccdc114 capu fz4 Fur1 CG30458 CG17287 Tet tkv mdy Sgsh
svp mtgo drpr mub Vti1b Vha100-2 Cirl CG8642 hid dve Vps33B nrv2 wbl en sgll CG2993 CG7102 CG13300 Spn42Da Nrg mtd Pep CG42748 Mhcl kni
CtBP CG7702 IP3K1 wake elB CG13921 sgl CG13895 CG43163 Ser CG4991 CG16700 Gp150 CG13064 CG13050 CG31473 Dys odd Lam Hel25E Optix sr CG13631 CG8654 CG13506
Dr CG15098 CG15083 Vdup1 Fas2 Rsod gsb-n dco CG43867 imd Dp1 ckn Myo10A CG17032 LanA mam CG5910 rau jing wrd Tpc1 CG30283 Myo31DF CG12643 Scsalpha2
put kmr Akap200 Fpps CG7745 dlt Cdc37 alpha-Spec sd CG6959 trh CG34278 H2.0 CG13996 His4r Itpr Gga byn ced-6 Liprin-alpha homer E5 Toll-7 mthl5 KP78b
KP78a rib Df31 puc Sox15 PpD3 CG12948 Lmpt CG43980 Hrb27C CG30089 CG33298 yki Gpat4 Hsc70-3 Rhp olf413 CG11200 CG13875 Glut1 Mob2 larp Rsph4a CG4324 usp
CG4313 Actn Dok Atg5 CG34220 Wdr37 koko mgl Lim1 CG34409 tw skd r Nemp Dscam1 CG10936 CG34056 GstD2 Ets21C sas Rx REPTOR RpL7-like JhI-21 CG6330
CG34164 miple2 beta-Spec bin3 bs CG5853 Ste12DOR Sema5c Scr heph CG15269 pio drm ara emc CG1271 CG31098 chk CG45092 Der-1 Tpr2 Rim2 chrb Ugt50B3 Obp83g
Kdm4B Or67a stan caup CrebA TAF1C-like MESK2 Hr3 Trp1 yellow-b crb fkh smash bol ena pico GstE11 CG13428 CG13427 p130CAS E(spl)m7-HLH CG13654 Cad96Ca btsz insv
Elba2 tutl CG44325 CG32447 pk CG12828 alpha-Man-IIb CG18135 CG17786 ND-75 CG10098 grh Rtnl1 akirin CG1632 comm2 Gfat1 Diap1 CG9801 Nasp CG15282 CG5273 Egfrap seq CG17724
CG31710 CG3788 CG12075 retn CG32982 ac Pisd Atg6 RapGAP1 cno Nup205 Tm1 EcR CG17672 Orp8 kst Drsl6 Pdi aPKC Mvl scb Sema2b fus fok CG12206
snRNP-U1-C gukh Ptpmeg2 CG17754 CG9698 CG31524 CG30440 numb dikar NiPp1 knrl CG6805 ush pdgy CG32473 uif brk Gint3 CG42306 CRAT CG42564 Doc2 Ets98B CG43051 Tmem131
ATPCL Esp Drsl1 toe HisRS ago aus CadN CG3625 CG34165 msn CG30015 CG11170 D app barc Aef1 Fili CG10479 ps Qsox2 CG44838 Doa Dlg5 CG4970
CG42673 Oatp30B cindr Gnpat CG5112 CG14275 mav kn Gsc unpg CG14073 Fer2LCH Fer1HCH CG30016 CG13377 Pvr CG10550 Hmu Zip99C gem CG3638 CG4374 Cht2 CG8001 sea
raw TP53INP CG15019 verm ss danr CG14223 CG3880 CG45218 RhoGEF2 Hdc CG7675 tfc robo2 Oscillin CG5742 adp hui Kul CG18731 Pez Cpr Fbxl7 CG11275 SNF4Agamma
CG42662 Pcd CG34296 papi bab2 Glys bowl betaTub56D Naa40 sturkopf Herc4 Rac2 SPE Clic Cisd2 Brd8 ctrip CG42327 Usp30 CG16721 tei Eogt zyd kermit pAbp
CG1607 rpr Tsp42Ea CG30159 Coop Duox CG2100 CG1236 Hsp70Ab Hsp70Aa CG12056 Samuel l(3)04053 CG7369 loco CG13255 Cht10 CG9171 CG12947 GluProRS jar CG12057 SP1173 Ssdp dbr
sax Nop17l CG31997 CG33672 Mvk tio eEF1alpha1 Mdr49 Ddc emp CG15211 EMC7 CG8399 Zasp52 fd96Ca Tab2 mip40 nemy CG2747 lin-28 gcm CG46433 Lis-1 ph-p CG8066
ATP8A dachs tx Brd peb CG31100 Vps13 CG43341 boca CG42272 eg exex Abcd3 PTPMT1 Hrd3 Ppa yrt Nup93-1 mlt Pdss2 Cbs CG9331 DAAM NTPase lilli
obst-E PGRP-LC Exn Acsl hry east Iswi CG13562 stw CG8249 Magi Eip63E spi CG7016 CG13640 PRL-1 Sfxn1-3 CG9689 psq Trl Kank Vha55 RpS28a Mgat2 Axn
CG9406 knk CG8306 ImpE3 CG10903 Tl Tsp74F CG16786 CG13564 CG10339 Treh Tom CG5921 CG10126 aay Sqor upd2 pwn alpha-Est10 ome CG5004 CG1628 Cyp1 tara hbn
atilla Ntan1 CG17121 Pepck2 Fbw5 CG9147 Zfrp8 tamo Aldh-III Prp16 Sar1 for l(3)80Fg Ent2 Trmt6 egl grnd CG10283 ap Src64B GstZ2 HipHop CycE CG9932 CG7896
chn Hnf4 BNIP3 Art2 nuf shot ACOX1 CG2247 CG1703 Reph RpS29 RnpS1 mura spoon ple ex Act5C Tom7 Naprt Ube3a CG7600 tmod Rbp6 Wnt5 klu
Elp6 Dic1 CG2162 CG1806 Cdk4 sgg lute Adk3 ck mael Pgant5 CG5828 Eno CG31937 Mfap1 Irk1 CG43759 Nph Nlp Jra KFase epsilonCOP CG46310 rg CG15465
Atx2 CG7778 CG13560 Pcif1 l(1)G0469 babos CG2663 CG12702 sala aop yellow-c CG13907 tsl Abd-B babo CNT2 Chd64 AnxB9 ubl shn CG3829 CG10211 Lrt sdt Ptp61F
Spn42De Cda5 Diedel CG2310 B4 MFS3 vg CG7546 nub CG7879 Tmep LPCAT CG33978 CheA29a B-H1 vari Ten-a CG9692 CG5731 lectin-46Cb Hers ato Pglym78 CG11882 ACC
RalGPS CG6040 CG8229 CG33199 cad milt CG31313 qsm Rhau dia CG46388 CG13476 kay bib mey RpL26 CG3902 toc koi CG10383 312 ftz-f1 Fatp2 CG44253 CG11052
CG2767 Pgk Eaf CG3626 obst-B Atpalpha Nadk1a sns Prosbeta5 dgo scra CG1360 fal px Ssu72 CG9896 syd Plp snsl CG13894 CG9436 dpn Osi24 VhaSFD fray
CG7694 SCaMC blot phtf Myo61F Syp Akt Trx2 thw Rrp40 Myd88 CG3566 fj CG14450 CG11367 Pex2 CG6231 Snx3 reb mnb srp CG10348 ics Amun simj
Lrr47 Fatp1 Rab1 Lac ko CG15706 HDAC1 LIMK1 Fas3 Cpr65Aw CG6216 CG6788 nst dsd CG3328 CG7031 Msp300 CG6299 Gli sog CG44774 Calr CG31743 apt rut
Cyp4p1 yin CG10237 eIF2A CG43355 M6 Glg1 HP6 CG8468 CG42788 CG31344 Cerk Caf1-55 CG7296 CG7724 CG17919 CG10298 CG10338 Inx2 bru2 Prx6b CG11825 l(1)G0289 Inx3 twz
Cdc14 Epac robo1 lqf ebd2 cv CG16824 Hsp70Bb RpL18A MESR4 Nek2 Pgant1 pan bnl tacc anne Ace Sox14 Sesn CG46429 Nmdmc Mst85C CG18659 Mrtf fw
Lar Hsc70-4 sha LanB2 CG32117 CG12520 cic H15 CG43736 plh Tango14 capt Snmp2 CG31729 CG43709 sens-2 CG14301 Sec16 CG9815 pdm3 CG13430 Obp57d Cpr57A dar1 pum
ASPP par-1 Tsf3 CG5835 bmm Nf1 Nep1 Mipp2 Nep2 AGO1 whd CG11686 ab Prx6c Dp rt Rel CG8026 Ubqn GC1 dome CG12213 CtsL1 brwl peo
